Phenotype: normal inositol hexakisphosphate kinase activity
Species: Schizosaccharomyces pombe
Database: PomBase single-locus phenotype annotations
Description: A molecular function phenotype in which the observed rate of inositol hexakisphosphate kinase activity is normal (i.e. indistinguishable from wild type).
Identifier: FYPO:0008013
Parent terms: is a normal catalytic activity

Genes whose perturbation gives this phenotype (1):
- asp1 (inositol hexakisphosphate kinase/inositol pyrophosphate synthase): asp1(1-385)R285A (amino_acid_deletion_and_mutation, Overexpression, Enzyme assay data) PMID:35536002; asp1(1-385)K341A (amino_acid_deletion_and_mutation, Overexpression, Enzyme assay data) PMID:35536002; asp1(1-385) (partial_amino_acid_deletion, Overexpression, Enzyme assay data) PMID:35536002; 1 more
